rod bipolar cell differentiation
Rattus norvegicus, Gene Ontology annotations

The process in which a relatively unspecialized cell acquires the specialized features of a rod bipolar cell.

Identifier: GO:1904389
Parent terms: is a retinal bipolar neuron differentiation
Aspect: biological process
Evidence codes: IEP expression pattern; ISO sequence orthology

Genes annotated directly (3):
- Naglu (N-acetyl-alpha-glucosaminidase): acts upstream of or within, ISO
- Ptn (pleiotrophin): involved in, IEP PMID:16914133
- Rho (rhodopsin): acts upstream of or within, ISO
